Organism: Escherichia coli K-12
Source: Gene Ontology annotations
Aspect: biological process
Evidence codes: IBA biological aspect of ancestor; IC inferred by curator; IEA electronic annotation

Genes annotated directly (4):
- purN (phosphoribosylglycinamide formyltransferase 1): involved in, IEA; IBA
- purL (phosphoribosylformylglycinamide synthetase): acts upstream of or within, IC PMID:6343356 | involved in, IEA
- purC (phosphoribosylaminoimidazole-succinocarboxamide synthase): involved in, IBA; IEA
- purH (bifunctional AICAR transformylase/IMP cyclohydrolase): involved in, IBA; IEA

Genes annotated directly: involved in, IEA (8):
- purU (formyltetrahydrofolate deformylase)
- purK (5-(carboxyamino)imidazole ribonucleotide synthase)
- purT (phosphoribosylglycinamide formyltransferase 2)
- purD (phosphoribosylamine--glycine ligase)
- purM (phosphoribosylformylglycinamide cyclo-ligase)
- purB (adenylosuccinate lyase)
- purE (N(5)-carboxyaminoimidazole ribonucleotide mutase)
- purF (amidophosphoribosyltransferase)

GO term: 'de novo' IMP biosynthetic process
The chemical reactions and pathways resulting in the formation of IMP, inosine monophosphate, by the stepwise assembly of a purine ring on ribose 5-phosphate.
Identifier: GO:0006189
Synonyms: 'de novo' IMP anabolism; 'de novo' IMP biosynthesis; 'de novo' IMP formation; 'de novo' IMP synthesis
Parent terms: is a IMP biosynthetic process
